Organism: Homo sapiens
Source: miEAA, miRPathDB GO Cellular component mature

microRNAs (28):
- hsa-let-7a-5p
- hsa-miR-100-5p
- hsa-miR-1180-3p
- hsa-miR-1250-5p
- hsa-miR-125b-5p
- hsa-miR-1260b
- hsa-miR-1296-5p
- hsa-miR-149-5p
- hsa-miR-16-5p
- hsa-miR-186-5p
- hsa-miR-18a-3p
- hsa-miR-193b-3p
- hsa-miR-22-3p
- hsa-miR-25-3p
- hsa-miR-31-5p
- hsa-miR-324-3p
- hsa-miR-331-3p
- hsa-miR-423-5p
- hsa-miR-4433a-5p
- hsa-miR-4464
- hsa-miR-4477a
- hsa-miR-484
- hsa-miR-615-3p
- hsa-miR-652-3p
- hsa-miR-744-5p
- hsa-miR-766-3p
- hsa-miR-92a-3p
- hsa-miR-99a-5p

microRNA set: cytosolic ribosome
